# interleukin-33 receptor activity

Organism: Sus scrofa
Source: Gene Ontology annotations
Aspect: molecular function
Evidence codes: IEA electronic annotation

Combining with interleukin-33 and transmitting the signal from one side of the membrane to the other to initiate a change in cell activity.

Genes annotated directly (2):
- IL1RAP (interleukin 1 receptor accessory protein): enables, IEA
- IL33R (interleukin 33 receptor): enables, IEA

Identifier: GO:0002114
Synonyms: IL-33 receptor activity; IL-33R
Parent terms: is a cytokine receptor activity
